# lipid phosphatase activity (GO:0042577)

Organism: Homo sapiens
Source: miEAA, GO Annotations indirect mature

microRNAs (49):
- hsa-miR-1-3p
- hsa-miR-1197
- hsa-miR-1306-5p
- hsa-miR-130b-5p
- hsa-miR-1470
- hsa-miR-198
- hsa-miR-21-5p
- hsa-miR-2116-5p
- hsa-miR-26b-3p
- hsa-miR-26b-5p
- hsa-miR-29a-3p
- hsa-miR-29b-3p
- hsa-miR-29c-3p
- hsa-miR-3117-5p
- hsa-miR-3127-3p
- hsa-miR-335-5p
- hsa-miR-4287
- hsa-miR-4436a
- hsa-miR-4469
- hsa-miR-455-3p
- hsa-miR-4667-3p
- hsa-miR-4685-3p
- hsa-miR-4700-3p
- hsa-miR-4743-3p
- hsa-miR-4753-3p
- hsa-miR-4768-5p
- hsa-miR-4778-5p
- hsa-miR-5000-3p
- hsa-miR-5088-3p
- hsa-miR-526b-5p
- hsa-miR-5584-3p
- hsa-miR-5682
- hsa-miR-5683
- hsa-miR-600
- hsa-miR-660-3p
- hsa-miR-6741-3p
- hsa-miR-6756-3p
- hsa-miR-6809-3p
- hsa-miR-6817-3p
- hsa-miR-6833-3p
- hsa-miR-6845-3p
- hsa-miR-6867-3p
- hsa-miR-6871-3p
- hsa-miR-6873-3p
- hsa-miR-6888-3p
- hsa-miR-7110-3p
- hsa-miR-7113-3p
- hsa-miR-9-5p
- hsa-miR-942-5p
